Transcription factor: BCL11B (BCL11 transcription factor B)
Species: Homo sapiens
Database: ChEA3 tissue library, upper GI
Content: genes co-expressed with the factor in samples of this tissue

Co-expressed genes (300):
MTCO1P24, DUSP7, H3C10, NECTIN1, RNF225, HS3ST3A1, DSC3, AQP3, SACK1C, SDC1, TPI1P3, FHIP1A, LYPD3, ALOX12B, OTOP3, PKP1, PKP3, SPRR4, RP11-390P2.2, CIMAP2, RNF224, NHLH2, TTC22, FAT2, PM20D1,
TGM1, EPHA2, SPTBN2, SPRR2F, CLCA2, GLTP, PDZK1IP1, H2AC4, TRIM29, GM2A, SEMA4B, CTC-518B2.8, AC004951.5, UGT1A7, DDI2, CRYBG1, DSG3, IKZF2, MPZL2, PRRG4, TMPRSS4, PPP1R13L, NECTIN4, PROK2, CA12,
SACK1G, PPP2R2C, HEPHL1, PROM2, AC069282.6, MAPK6, GRHL3, EYA2, S100A7A, KRT16P1, SLC6A1, EHF, SLC7A1, EVPL, ZBTB7C, MAB21L4, GPR157, EPHA1, H2AC11, RP11-599B13.9, TMEM79, PLEKHM1, BNIP3P4, GALNT14, AC112497.1,
ARRDC1, RHOV, RP11-378G13.2, GIPC1, SLC46A2, GAPDHP49, ARHGAP23, NCCRP1, ALOXE3, KRT15, MAP3K9, KRT6B, NIBAN2, GRHL1, SNX18P12, GJB6, IFFO2, CERS3, IPPK, XG, IL36G, SACK1B, CRYBG2, SPRR2G, H2AC16,
DSP, SFN, SACK1H, PLEKHA7, KRT6A, A2ML1, DSC2, RAG1, TMPRSS11A, TMEM154, XXBAC-B444P24.10, PCNPP5, BICD2, RGS9BP, FASTKD4, LAD1, RELL2, PLEKHG5, GRB7, TAS1R3, CYP4F11, PGD, SIT1, EPHX3, CAP1P2,
ALOX15B, TIAM1, ZBTB7B, HLA-F, BORCS8, GSTP1P1, PTK6, SERPINB4, RP11-20I23.3, ADH7, NPM1P34, PLA2G3, RP11-397P13.6, BX255923.2, RP11-296P7.4, RASAL1, AC125238.2, MTND6P2, CHCHD4P3, AKR1B10P1, RP4-539M6.18, EPN3, GNA15, CICP3, VDAC2P3,
GJB2, GPNMB, RP5-1055C14.6, AC011513.3, RP11-392A14.9, RP11-603B24.1, TMEM45B, RPS16P8, KRT27, RHCG, AC139103.1, AP000350.6, NLRX1, RP4-576H24.4, FAM204BP, PRSS22, B3GNT8, PPL, GSTA5, LL0XNC01-116E7.1, RP11-65B23.3, PTPN13, CYP2A6, THBD, C6orf132,
CTU1, FTH1P21, P2RY2, AC006539.3, ZSWIM5P1, CLNS1AP1, ZC2HC1B, ADRB2, RP11-45M22.4, TACSTD2, S100A14, IL36RN, DUOX1, LTB4R, H4C14, NKX2-8, CBX3P9, XKRX, KRT6C, AHNAK2, SLC22A23, HSPD1P8, KLF5, SOWAHB, RYKP1,
CARD10, KLK8, XDH, HNRNPCP8, NHERF1, TENT5B, RBMS1P1, PRMT3, KLK7, DNAJB12, SSC4D, LTB4R2, GJB3, C10orf105, CAMSAP1, RP11-517P14.7, TSPO, S100A2, RP11-492I2.1, FNDC9, STON2, CES2, HNRNPA3P7, IL1R2, SNX18P7,
JUP, RASSF5, SDR16C5, KLK10, CYSRT1, RPL23AP35, TMPRSS11F, RARG, SCUBE2, ARHGEF5, AC009014.3, S100A16, SERPINB13, PRDM1, SEMA3F, GABRE, H3C8, KLHDC8A, SERPINB5, P4HA2, CBY2, KRT18P5, BHLHE40, PITX1, DACT2,
ACTL10, ICAM5, USP7, PAK6, GBP6, SLC16A11, PIPSL, PERP, MAST4, TP53AIP1, ALDH3A1, HRNR, HCN2, HINT3, RP11-493G17.4, RP11-12A20.4, PTTG3P, RP11-134F2.8, HNRNPA1P2, SERPINB3, IL1RN, FAM90A14, STRADBP1, ZNF670, FAM90A15,
RP11-374M1.10, FAM90A5, CUBNP2, AP000949.1, VN1R12P, GGT6, KLK11, ITGB7, PLA2G7, CLIC3, SNX18P13, KLF8, IVL, INSM2, FAM90A18, FAM90A19, FAM90A16, FAM90A9, FAM90A3, KLK5, MAP3K6, SPRR2E, RIPK4, IL20RB, H4C13
